# dendritic cell dendrite assembly

Organism: Mus musculus
Source: Gene Ontology annotations
Aspect: biological process
Evidence codes: IDA direct assay; IMP mutant phenotype

Formation of dendrites, branched cellular projections (or cytoplasmic extension) that are extended from the surface of a dendritic immune cell, and which enable the cell to sample luminal pathogens and increase the surface area for antigen presentation to T cells.

Genes annotated directly (2):
- Arid1b (AT-rich interaction domain 1B): acts upstream of or within, IMP (occurs in hippocampal pyramidal neuron) PMID:26937011
- Ccl21a (C-C motif chemokine ligand 21 (serine)): involved in, IDA PMID:12200351

Identifier: GO:0097026
Parent terms: is a plasma membrane bounded cell projection assembly
